Pathway: hydrochlorothiazide pharmacodynamics pathway
Species: Rattus norvegicus
Database: Rat Genome Database Pathway Ontology annotations
Description: The pathway of hydrochlorothiazide-target interaction and of the biochemical or physiological responses to drug. The drug reduces sodium reabsorption in the distal convoluted tubule of kidney nephron. Genetic variations can cause differences in the response of the organism to the drug.
Identifier: PW:0002005
Parent terms: is a hydrochlorothiazide drug pathway
Evidence codes: ISO sequence orthology

Genes annotated directly: ISO from SMPDB (33):
- Aqp1 (aquaporin 1)
- Aqp2 (aquaporin 2)
- Aqp3 (aquaporin 3 (Gill blood group))
- Atp1a1 (ATPase Na+/K+ transporting subunit alpha 1)
- Atp1a2 (ATPase Na+/K+ transporting subunit alpha 2)
- Atp1a3 (ATPase Na+/K+ transporting subunit alpha 3)
- Atp1a4 (ATPase Na+/K+ transporting subunit alpha 4)
- Atp1b1 (ATPase Na+/K+ transporting subunit beta 1)
- Atp1b2 (ATPase Na+/K+ transporting subunit beta 2)
- Atp1b3 (ATPase Na+/K+ transporting subunit beta 3)
- Atp1b4 (ATPase Na+/K+ transporting family member beta 4)
- Clcnka (chloride voltage-gated channel Ka)
- Fxyd2 (FXYD domain-containing ion transport regulator 2)
- Nr3c2 (nuclear receptor subfamily 3, group C, member 2)
- Scnn1a (sodium channel epithelial 1 subunit alpha)
- Scnn1b (sodium channel epithelial 1 subunit beta)
- Scnn1g (sodium channel epithelial 1 subunit gamma)
- Slc12a1 (solute carrier family 12 member 1)
- Slc12a3 (solute carrier family 12 member 3)
- Slc12a6 (solute carrier family 12, member 6)
- Slc14a2 (solute carrier family 14 member 2)
- Slc1a1 (solute carrier family 1 member 1)
- Slc22a2 (solute carrier family 22 member 2)
- Slc22a6 (solute carrier family 22 member 6)
- Slc38a4 (solute carrier family 38, member 4)
- Slc3a1 (solute carrier family 3 member 1)
- Slc3a2 (solute carrier family 3 member 2)
- Slc6a20a (solute carrier family 6 member 20a)
- Slc7a5 (solute carrier family 7 member 5)
- Slc7a6 (solute carrier family 7 member 6)
- Slc7a7 (solute carrier family 7 member 7)
- Slc7a8 (solute carrier family 7 member 8)
- Slc7a9 (solute carrier family 7 member 9)
